# RP11-613M10.6

Organism: Homo sapiens
Source: miEAA, NPInter mature

microRNAs (7):
hsa-miR-106a-3p, hsa-miR-202-3p, hsa-miR-216a-3p, hsa-miR-342-3p, hsa-miR-371a-3p, hsa-miR-493-5p, hsa-miR-670-5p
